GO term: positive regulation of defense response to bacterium
Species: Sus scrofa
Database: Gene Ontology annotations
Description: Any process that activates or increases the frequency, rate or extent of defense response to bacterium.
Identifier: GO:1900426
Synonyms: activation of defence response to bacteria; activation of defence response to bacterium; activation of defense response to bacteria; positive regulation of defence response to bacteria; positive regulation of defence response to bacterium; positive regulation of defense response to bacteria
Parent terms: is a positive regulation of response to biotic stimulus; is a positive regulation of defense response; is a positive regulation of response to external stimulus; is a regulation of defense response to bacterium
Regulates: positively regulates defense response to bacterium
Aspect: biological process
Evidence codes: IEA electronic annotation; ISS sequence or structural similarity

Genes annotated directly (1):
- DUOX1 (dual oxidase 1): involved in, IEA; ISS

Genes annotated directly: involved in, IEA (4):
- CYBA (cytochrome b-245 alpha chain)
- EMILIN1 (elastin microfibril interfacer 1)
- EMILIN2 (elastin microfibril interfacer 2)
- HAVCR2 (hepatitis A virus cellular receptor 2)
